ZFP64 (ZFP64 zinc finger protein)
Homo sapiens, ChEA3 tissue library, skin

Content: genes co-expressed with the factor in samples of this tissue

Co-expressed genes (300):
FUT1, SH2D3A, TMC7, KLHL26, KCNJ14, TMC4, ZNF584, TMEM105, SUMO2P19, TPTE2P4, CSTF1, NOS2P3, RP11-557B9.1, USE1, ANKRD36P1, CCDC200, KB-1517D11.2, SLC50A1, HAMP, RPL39P40, RP11-93K22.1, SRIP2, KCP, GNB5, FBXL18,
CEACAM22P, RP11-229P13.2, DYDC1, CTC-281F24.3, STMND1, SAP18P1, QPCTL, AC016712.1, LINC03042, MTCO1P25, AC007040.11, PSPN, FCRL2, DFFB, TAF8, SULT2A1, FAM9B, SLC19A4P, BNIP3P28, SUMO1, RP11-331H13.1, LRRC37A9P, CLCN2, HAP1, PRICKLE3,
NR2F2, CATIP, IL10, SWSAP1, RP11-526K21.2, CASP9, ARHGAP8, CASP3P1, TBX6, AMD1P4, DEPDC4, CTD-2521M24.4, RP13-130D24.1, ENDOV, GP2, ITGA2B, SMIM12, NLRP12, EIF3EP2, MDS2, RHBG, CFAP97D1, LRTOMT, RP11-1148O4.1, C15orf61,
AIG1, PSMD10P2, RP11-346I3.2, WNT8B, ENO1P3, SCIMP, PGAM1P5, ABCB9, SLC35B1, ABCA17P, ACBD7, IQCC, DYNLT2B, SACK1E, MSH5, WDR31, ZNF7, TMEM266, TIRAP, ISCA2, ARSK, SLC26A8, CRYBA4, CTC-308K20.4, MINAR2,
KBTBD3, SLC36A2, AGMAT, ARGFXP2, FRRS1L, Z97634.3, CATSPERB, MPLKIP, MEAK7, CIROZ, PINLYP, KCNG4, IARS2P1, AC110926.4, PRR19, POU5F1B, MED15P9, KCNK3, PUS1, CCDC163, PCDHGA8, CCDC198, DSTNP2, FMO9P, PRR34,
MYT1L, RP11-286N22.8, RP11-804M7.1, SPIRE2, RP3-481F12.1, AL049794.1, ZNF674, RPS20P22, MEFV, PSMD9, SYNE4, TLL2, POLR1G, IFT22, GTF2IRD1, RPS6P20, NHP2P1, CDH18, PROCR, RP11-480I12.9, RP11-587P21.1, PIAS3, SNX15, TRIB3, RP11-123K3.4,
RP11-427P5.3, AC156455.2, MYCBPAP, C1QTNF2, NCMAP, RP11-365F18.3, C12orf43, LRRD1, TMC1, RP11-384B12.2, SMIM31, ABHD1, CABP4, AK7, RP11-221H10.1, HYPK, POMGNT2, ZDHHC24, DHODH, ZP3, CREG2, WDR97, RP11-686D22.7, PRELID3A, ACTN4P2,
ATAD3C, MED10, ANKRD62, ASB18, TAF1L, ZNF546, NAP1L6P, VSIG1, SVOP, OCIAD2, ELOCP33, GYG2P1, PDE6B, ARIH2OS, ZKSCAN3, TCF23, ZNF14, CDH17, INGX, CAPRIN2, KCTD19, ISG20L2, PDE4C, AKIP1, DAND5,
NUP42, RP13-685P2.8, PSPH, RP11-820K3.3, FAM209A, XKR5, COA8, RHCE, RRP12, EBP, ZNF620, CYP3A43, MOV10L1, HDDC3, ZNF556, CHRNB1, UBAP1L, SDHAF4, ZNF713, LA16C-431H6.6, FABP3P2, ACOXL, CDCA4P1, MT-ATP6, RBM22P2,
TSLIG3C, NMNAT1, HMGB1P39, LINC00674, MORN3, CYB5R5, RPS18P12, MT-CYB, IZUMO1, MGAT4EP, TPTE2P1, CTD-2026D20.3, SLC25A37, TMEM145, DUSP5, TIMM44, TTC16, RP11-34P1.1, CORO2A, CHST6, CATSPERG, C2orf81, FCAR, CYP1A2, IL40,
RP11-74D7.1, MTCYBP19, WNK4, MRPS17, SMARCAL1, BLOC1S3, NPFFR1, RP11-58E21.1, CGAS, NXN, AC010886.2, RP11-124D2.7, PSMG3, TMEM69, ATP6V0D2, ZNF843, KLB, ZNF500, SPATA33, CYP4F62P, LRRC49, CHAF1B, ZSWIM7, ADGRD2, RP11-333E13.4,
LAMTOR5, NMT2, ACBD6, CCDC150, NAIF1, RAD9B, SLC13A5, PRND, CTB-167G5.6, HINFP, CFAP263, PABPC1P11, ZNF835, TAS2R4, PELO, MORN4, FLT3LG, CRYBB2P1, LYSMD1, SPRYD7, MT-CO2, SIRT5, ZFP64P1, QRSL1, ILDR1
